# familial melanoma

Organism: Homo sapiens
Source: Rat Genome Database disease ontology annotations
Evidence codes: IAGP association of genotype and phenotype

Genes annotated directly (18):
- BRAF (B-Raf proto-oncogene, serine/threonine kinase): IAGP from OMIM; IAGP from ClinVar PMID:16439621; IAGP from ClinVar PMID:24033266; 3 more
- CDK4 (cyclin dependent kinase 4): IAGP from ClinVar; IAGP from OMIM; IAGP from ClinVar PMID:10398427; 15 more
- CDKN2A (cyclin dependent kinase inhibitor 2A): IAGP from ClinVar; IAGP from OMIM; IAGP from ClinVar PMID:10070944; 78 more
- LOC110806263: IAGP from ClinVar PMID:25741868
- LOC130001603: IAGP from ClinVar PMID:25741868
- LOC130008148: IAGP from ClinVar; IAGP from ClinVar PMID:25741868; IAGP from ClinVar PMID:26467025; 1 more
- LOC130062899: IAGP from ClinVar PMID:25741868
- MARCHF9 (membrane associated ring-CH-type finger 9): IAGP from ClinVar PMID:28492532
- MC1R (melanocortin 1 receptor): IAGP from ClinVar; IAGP from OMIM; IAGP from ClinVar PMID:10631149; 52 more
- MIR6759 (microRNA 6759): IAGP from ClinVar
- MITF (melanocyte inducing transcription factor): IAGP from ClinVar; IAGP from OMIM; IAGP from ClinVar PMID:10578055; 19 more
- POT1 (protection of telomeres 1): IAGP from ClinVar; IAGP from OMIM; IAGP from ClinVar PMID:17576681; 8 more
- STK11 (serine/threonine kinase 11): IAGP from ClinVar; IAGP from OMIM; IAGP from ClinVar PMID:10201537; 8 more
- TERT (telomerase reverse transcriptase): IAGP from OMIM; IAGP from ClinVar PMID:15814878; IAGP from ClinVar PMID:16247010; 8 more
- TP53 (tumor protein p53): IAGP from ClinVar PMID:12826609
- TSPAN31 (tetraspanin 31): IAGP from ClinVar; IAGP from ClinVar PMID:24755471; IAGP from ClinVar PMID:25741868; 2 more
- TYR (tyrosinase): IAGP from ClinVar PMID:10766867; IAGP from ClinVar PMID:1429711
- XRCC3 (X-ray repair cross complementing 3): IAGP from OMIM

Identifier: DOID:6846
Synonyms: CMM; DNS; hereditary cutaneous melanoma; hereditary dysplastic nevus syndrome; MLM
Parent terms: is a melanoma; is a skin melanoma
